# X-linked VACTERL association

Organism: Caenorhabditis elegans
Source: Alliance of Genome Resources disease annotations
Evidence codes: IEA electronic annotation

A VACTERL association that has material basis in mutation in the ZIC3 gene on chromosome Xq26.3 or the FANCB gene on chromosome Xp22.2.

Associated genes (1):
- ref-2 (Zinc finger transcription factor ref-2): implicated via orthology, IEA based on ZIC3 (Hsa)

Identifier: DOID:0111766
Synonyms: VACTERL/VATER Association with Hydrocephalus; VACTERL association with hydrocephaly; VACTERL association with hydrocephaly, X-linked; VACTERL ASSOCIATION, X-LINKED, WITH OR WITHOUT HYDROCEPHALUS; VACTERL-H; VACTERL-H, X-Linked
Parent terms: is a X-linked recessive disease; is a hydrocephalus; is a VACTERL association; is a Macrocephaly
